normal growth on tributyltin
Schizosaccharomyces pombe, PomBase single-locus phenotype annotations

A phenotype in which vegetative cell population growth is normal (i.e. indistinguishable from wild type) in a medium containing tributyltin.

Identifier: FYPO:0003719
Synonyms: normal cell population growth in presence of tributyltin; normal cell population growth on tributylstannane; normal cell population growth on tributyltin; normal vegetative cell population growth on tributyltin
Parent terms: is a normal vegetative cell population growth

Genes whose perturbation gives this phenotype (7):
- abc2 (ATP-binding cassette glutathione S-conjugate transporter Abc2): abc2delta (deletion, cell growth assay) PMID:21297349
- abc3 (multi drug resistance-associated protein abc3): abc3delta (deletion, cell growth assay) PMID:21297349
- atm1 (ABC family Fe transporter Atm1): atm1delta (deletion, cell growth assay) PMID:21297349
- mam1 (M-factor transmembrane transporter Mam1): mam1delta (deletion, cell growth assay) PMID:21297349
- mdl1 (peptide-transporting ATPase): mdl1delta (deletion, cell growth assay) PMID:21297349
- pdr1 (ABC transmembrane transporter Pdr1): pdr1delta (deletion, cell growth assay) PMID:21297349
- pmd1 (leptomycin transmembrane transporter Pmd1): pmd1delta (deletion, cell growth assay) PMID:21297349
